detection of nodal flow (GO:0003127)
Mus musculus, miEAA, GO Annotations indirect mature

microRNAs (15):
mmu-miR-129-1-3p, mmu-miR-129-2-3p, mmu-miR-150-5p, mmu-miR-1896, mmu-miR-1971, mmu-miR-1981-5p, mmu-miR-3064-5p, mmu-miR-3083-5p, mmu-miR-3085-3p, mmu-miR-3094-5p, mmu-miR-3110-5p, mmu-miR-340-5p, mmu-miR-3473b, mmu-miR-5125, mmu-miR-5127
